developmental and epileptic encephalopathy 103
Xenopus laevis, Alliance of Genome Resources disease annotations

A developmental and epileptic encephalopathy characterized by onset of various types of seizures in the first year of life that has material basis in heterozygous mutation in the KCNC2 gene on chromosome 12q21.

Identifier: DOID:0070389
Synonyms: DEE103; early infantile epileptic encephalopathy 103; KCNC2-RELATED DISORDER
Parent terms: is a autosomal dominant disease; is a developmental and epileptic encephalopathy
Evidence codes: IEA electronic annotation

Associated genes (2):
- kcnc2.L (potassium channel, voltage gated Shaw related subfamily C, member 2 L homeolog): implicated via orthology, IEA based on KCNC2 (Hsa)
- kcnc2.S (potassium channel, voltage gated Shaw related subfamily C, member 2 S homeolog): implicated via orthology, IEA based on KCNC2 (Hsa)
